GO term: nucleotide-excision repair, DNA damage recognition
Species: Homo sapiens
Database: Gene Ontology annotations
Description: The identification of lesions in DNA, such as pyrimidine-dimers, intrastrand cross-links, and bulky adducts. The wide range of substrate specificity suggests the repair complex recognizes distortions in the DNA helix.
Identifier: GO:0000715
Parent terms: is a chromosome organization; part of nucleotide-excision repair
Aspect: biological process
Evidence codes: IBA biological aspect of ancestor

Genes annotated directly (1):
- XPA (XPA, DNA damage recognition and repair factor): involved in, IBA
